GO term: post-chaperonin tubulin folding pathway
Species: Canis lupus familiaris
Database: Gene Ontology annotations
Description: Completion of folding of alpha- and beta-tubulin; takes place subsequent to chaperonin-mediated partial folding; mediated by a complex of folding cofactors.
Identifier: GO:0007023
Parent terms: is a tubulin complex assembly
Aspect: biological process
Evidence codes: IBA biological aspect of ancestor; IEA electronic annotation

Genes annotated directly (3):
- TBCC (tubulin folding cofactor C): involved in, IEA; IBA
- TBCE (tubulin folding cofactor E): involved in, IBA; IEA
- TBCEL (tubulin folding cofactor E like): involved in, IBA

Genes annotated directly: involved in, IEA (4):
TBCD, A0A8I3Q4R6, TBCA, TBCB
